intrinsic apoptotic signaling pathway in response to hypoxia
Mus musculus, Gene Ontology annotations

The series of molecular signals in which an intracellular signal is conveyed to trigger the apoptotic death of a cell. The pathway is induced in response to hypoxia (lowered oxygen tension). Hypoxia, defined as a decline in O2 levels below normoxic levels of 20.8 - 20.95%, results in metabolic adaptation at both the cellular and organismal level. The pathway ends when the execution phase of apoptosis is triggered.

Identifier: GO:1990144
Parent terms: is a intrinsic apoptotic signaling pathway; part of cellular response to hypoxia
Aspect: biological process
Evidence codes: IEA electronic annotation; IMP mutant phenotype; ISO sequence orthology

Genes annotated directly (3):
- Trp53 (transformation related protein 53): acts upstream of or within, IMP (occurs in cardiac muscle cell) PMID:20935145
- Bnip3 (BCL2/adenovirus E1B interacting protein 3): involved in, IEA; ISO
- Atf2 (activating transcription factor 2): involved in, IMP (part of apoptotic process) PMID:17189429
